Phenotype: decreased ubiquitin ligase activity
Species: Schizosaccharomyces pombe
Database: PomBase single-locus phenotype annotations
Description: A molecular function phenotype in which the observed rate of ubiquitin ligase activity is decreased.
Identifier: FYPO:0008051
Parent terms: is a abnormal ubiquitin ligase activity

Genes whose perturbation gives this phenotype (1):
- uba1 (ubiquitin-activating enzyme E1): uba1-D813A (amino_acid_mutation, Not assayed or wild type, Enzyme assay data) PMID:28572513
